MAMDC2 (Homo sapiens): relations recorded in curated interaction databases

MAMDC2 interacts with CDAN1 (IntAct/BioGRID) [PMID 28514442, 33961781]; DNAJB8 (BioGRID) [PMID 33961781]; EFHC1 (IntAct/BioGRID) [PMID 32296183]; EIF4G1 (IntAct/BioGRID) [PMID 26186194, 28514442]; FLNA (IntAct/BioGRID) [PMID 30021884]; RNASEH2A (BioGRID) [PMID 26186194]; TAB1 (BioGRID) [PMID 26186194]; TK1 (IntAct/BioGRID) [PMID 26186194, 28514442]; VIRMA (BioGRID) [PMID 29507755].